Relations of Homo sapiens GNPDA2 in curated interaction databases, through Pathway Commons

GNPDA2 interacts with ADI1 (BioGRID) [PMID 26344197]; AKR1A1 (BioGRID) [PMID 26344197]; AMDHD2 (IntAct/BioGRID) [PMID 25416956, 26344197, 29892012, 32296183, 33961781]; C11orf54 (BioGRID) [PMID 26344197]; CABCOCO1 (BioGRID) [PMID 33961781]; CAVIN1 (BioGRID) [PMID 33961781]; DCAF13 (BioGRID) [PMID 33961781]; ERRFI1 (BioGRID) [PMID 20351267]; FH (BioGRID) [PMID 26344197]; GNPDA1 (IntAct/BioGRID) [PMID 22863883, 26186194, 28514442, 33961781]; HSCB (IntAct) [PMID 24606901]; IFT74 (BioGRID) [PMID 33961781]; LRTM1 (BioGRID) [PMID 33961781]; LTBR (BioGRID) [PMID 33961781]; MAGOHB (IntAct/BioGRID) [PMID 32296183]; MAP7 (BioGRID) [PMID 33961781]; MAP9 (BioGRID) [PMID 33961781]; MAPT (IntAct) [PMID 35063084]; MARCHF5 (BioGRID) [PMID 33961781]; MTAP (BioGRID) [PMID 26344197]; MYH11 (BioGRID) [PMID 33961781]; NLN (BioGRID) [PMID 35831314]; NOL3 (BioGRID) [PMID 22863883]; NTAQ1 (IntAct/BioGRID) [PMID 32296183]; PCBP3 (BioGRID) [PMID 33961781].
GNPDA2 interacts with PEBP1 (BioGRID) [PMID 26344197]; PIR (BioGRID) [PMID 26344197]; PPIC (BioGRID) [PMID 33961781]; PPID (BioGRID) [PMID 35831314]; PRR11 (BioGRID) [PMID 33961781]; RBMXL1 (BioGRID) [PMID 33961781]; SET (BioGRID) [PMID 33961781]; SHMT1 (BioGRID) [PMID 35831314]; SNX12 (BioGRID) [PMID 26344197]; SOD1 (BioGRID) [PMID 26344197]; SPRY2 (BioGRID) [PMID 33961781]; TRIM27 (IntAct/BioGRID) [PMID 25416956, 29892012, 32296183]; TRIM67 (BioGRID) [PMID 36215168]; UBE2L6 (BioGRID) [PMID 33961781]; UMPS (BioGRID) [PMID 26344197].